# discoidal high-density lipoprotein particle

Organism: Sus scrofa
Source: Gene Ontology annotations
Aspect: cellular component
Evidence codes: IEA electronic annotation

A newly formed high-density lipoprotein particle; consists of a phospholipid bilayer surrounded by two or more APOA1 molecules. The discoidal HDL particle is formed when lipid-free or lipid-poor APOA1 acquires phospholipids and unesterified cholesterol from either cell membranes or triglyceride-rich lipoproteins (undergoing lipolysis by lipoprotein lipase).

Genes annotated directly (1):
- APOM (apolipoprotein M): part of, IEA

Identifier: GO:0034365
Synonyms: discoidal HDL; nascent HDL; nascent high-density lipoprotein particle
Parent terms: is a high-density lipoprotein particle
